# FMN binding

Organism: Homo sapiens
Source: Harmonizome dataset GO Molecular Function Annotations 2025
Set type: molecular function
Association: gene-molecular function associations from curated gene annotations
Measurement: association by literature curation

Interacting selectively and non-covalently with FMN, flavin mononucleotide, the coenzyme or the prosthetic group of various flavoprotein oxidoreductase enzymes. (Gene Ontology, GO_0010181)

Genes (11):
- IYD (iodotyrosine deiodinase)
- PNPO (pyridoxamine 5'-phosphate oxidase)
- NDOR1 (NADPH dependent diflavin oxidoreductase 1)
- NANOS3 (nanos C2HC-type zinc finger 3)
- NANOS2 (nanos C2HC-type zinc finger 2)
- PPCDC (phosphopantothenoylcysteine decarboxylase)
- DUS2 (dihydrouridine synthase 2)
- MTRR (5-methyltetrahydrofolate-homocysteine methyltransferase reductase)
- VDAC2 (voltage dependent anion channel 2)
- NANOS1 (nanos C2HC-type zinc finger 1)
- HAO1 (hydroxyacid oxidase 1)

Link: http://amigo.geneontology.org/amigo/term/GO:0010181
